ZNF705G (zinc finger protein 705G)
Homo sapiens, ChEA3 tissue library, colon

Content: genes co-expressed with the factor in samples of this tissue

Co-expressed genes (300):
RBMY2GP, OR52R1, ATF1P1, CTC-429C10.7, CNN2P8, DDX6P2, RP11-325K19.2, OR4D1, ODF1, SLC5A4P1, CTBP2P2, RP11-474C8.3, RP11-416K24.1, RP5-966M1.4, BNIP3P41, RAB28P4, ZP4, RP5-930J4.5, FAM197Y2, SLC66A2P1, LINC02914, AP000350.7, OR7G1, CCNQP1, CTD-2210A23.1,
AC093698.4, OR52H1, DEFB107B, ELMO2P1, RP11-159H20.3, OR10H3, MTCO2P21, SLC35G3, AC006499.6, OFD1P7Y, RP11-697E23.1, AC009965.1, HMGB3P3, PRAMEF30P, MTND4P28, CTB-31N19.4, AC010141.8, YTHDF2P1, PRAMEF29P, ART2BP, AC016561.1, OR5AP2, BTBD7P2, RPL17P46, RPS2P41,
AC009474.1, RP11-642E20.3, RNF10P1, ZNF705D, RP11-368N21.1, MTND5P35, TRIM60P3Y, VN1R32P, SLC9C2, ADAM7, PRY, RP11-407P18.1, WARS2P1, HAUS8P1, Z84721.4, AC124944.4, RP11-14I2.2, EIF4A1P8, RP11-576N17.4, PRAMEF11, MTND4P5, ARL5AP3, RP11-1217F2.22, RP11-111F5.1, AP000435.3,
RP11-257I8.1, FRG2LP, GPATCH11P1, RP11-11A5.1, HTR1E, AC115283.1, PA2G4P2, PPP3R2, HSFY4P, ZNF519P1, SPRR4, BPIFB5P, MTCYBP31, RP11-944L7.6, MGAT4EP, MRPL51P2, KRTAP19-1, OR2H4P, RP11-267N12.2, OR5AC4P, PANX3, UBE2D3P4, RP5-1136G13.1, AC016907.2, TNN,
OR5BH1P, BNIP3P29, NPM1P52, ZNF736P11Y, CTC-441N14.4, XXBAC-BPG299F13.16, RP11-466J24.1, ADAM18, OR4A40P, RP11-268I9.1, PGBD4P2, RP11-204E4.4, TRBV16, PATE1, OR5E1P, TRIM49B, MTND5P30, RAET1M, XXBAC-BPGBPG24O18.1, RP1-288M22.1, RP11-812D23.1, PSAT1P2, SPTA1, UBDP1, RP11-155G15.3,
EIF4A1P1, OR5BR1P, ELOCP10, ELOCP34, OR10A6, AP000403.3, ERVV-1, RP5-879K22.1, PLEKHG7, AC060834.2, SIGLEC27P, DEFB132, RP4-775D17.1, OR8D1, RBM22P13, DDX43P2, RP4-604G5.3, RP4-614C10.1, RP5-1119A7.11, CRYGA, OR6K4P, RNF19BPY, RP4-562J12.1, AC007742.3, ELOCP26,
RP11-153F5.2, RP11-501M7.1, RP11-453D21.1, CENPIP1, MTND4P21, C18orf63, CYB5AP4, OR5AK3P, RPL21P126, RP11-449J3.3, BLACE, OFD1P9Y, RP11-292K15.2, CTC-512J14.5, USP9YP4, RP11-2L13.1, RP11-56H16.1, MTND1P7, GOLGA6L6, FAM47A, FAM197Y6, CTD-2583A14.1, RBMY2OP, REXO1L4P, RP1-91N13.1,
MLECP1, RBMXP2, POM121L4P, RP11-163G10.4, MRGPRD, DEFB107A, NLRP13, FAM231C, MEIG1, PRAMEF32P, AHCYP7, MTND1P27, MRPS35P3, OR52Q1P, XXBAC-BPG34I8.3, ACCSL, OR56A5, SSR1P2, BCL2L12P1, HMGB3P27, RP11-429P3.2, TRIM77, RP11-726G23.12, MTND5P34, OOSP2,
PPIAL4G, KB-1582A10.2, TBX22, MAP3K19, RP11-286B5.1, RAD23BP3, OFD1P3Y, OR3A1, KLF17, FMO7P, RP3-468B3.4, PRAMEF6, CTC-499B15.1, RPL17P45, OR2G3, DUX4L37, DAZ1, RP11-525E9.1, ZAN, TMEM225, RP11-460B17.1, RP11-766F14.2, TRIM64EP, RFPL4AP1, OR7A10,
PXT1, RTL4, CTC-360J11.7, LYPLA2P2, SALL4P7, RP1-139D8.6, AL672296.1, OR9L1P, MTCO2P17, DEFB108B, MTCYBP20, ACNATP, IFIT6P, RP11-72B4.2, PRAMEF17, HMGB3P2, SLC9B1P3, ANKUB1, RP11-983C2.1, MGAT2P2, VN1R69P, RP11-355B11.1, RP11-794P6.2, OR7E35P, GAPDHP16,
FAM197Y9, POTEC, IZUMO1, ATP5MGP7, PRMT5P1, RP1-69B13.2, SLC47A2, AC024082.3, RP11-15P13.1, DEFA7P, CTD-2045M21.1, MTCO1P49, ZNF585A, LL22NC03-88E1.17, ZSWIM2, MMP27, RP11-710E1.1, CCDC83, CH17-223I5.10, C1GALT1P2, KRTAP19-7, RP11-666F17.2, ATG3P1, RPS27P1, OR7E87P,
STH, ZNF365, FAR2P1, MED15P7, RFPL4AP7, PRSS46P, RP11-184B22.2, CTD-2165H16.3, RP11-163O19.16, SRP72P1, MYH8, RP11-179H18.8, PLPPR5, HMGB3P23, ATP8A2P3, PDCL2, RP11-560O20.1, GALNTL5, TCP10L2, RP11-88E18.1, GOLGA6L4, ACE3P, RPL6P9, OR6C71P, TNR
